# protein kinase A regulatory subunit binding

Organism: Homo sapiens
Source: Harmonizome dataset GO Molecular Function Annotations 2023
Set type: molecular function
Association: gene-molecular function associations from curated gene annotations
Measurement: association by literature curation

Interacting selectively and non-covalently with one or both of the regulatory subunits of protein kinase A. (Gene Ontology, GO_0034237)

Genes (23):
ACBD3 AKAP1 AKAP14 AKAP5 AKAP6 AKAP7 AKAP8 AKAP8L AKAP9 ARFGEF1 ARFGEF2 EZR GSKIP KCNQ1 PJA2 PRKACA PRKACG PRRC1 RYR2 SPATC1L WASF1 WASF2 WASF3

Link: http://amigo.geneontology.org/amigo/term/GO:0034237
